# Peptidase family m28 (M28)

Organism: Drosophila melanogaster
Source: FlyBase gene groups

M28 metalloexopeptidases (M28P) (11):
CG10051, CG9416, CG33012, CG30047, CG30043, CG10073, CG10062, CG10081, CG30049, CG11961, CG13160

Glutaminyl cyclases (QC) (4):
isoQC, QC, CG32413, CG6168

Identifier: FBgg0001525
Child terms with annotated genes: M28 metalloexopeptidases (M28P) (11); Glutaminyl cyclases (QC) (4)
